Organism: Caenorhabditis elegans
Source: WormEnrichr library GO Molecular Function AutoRIF
Set type: genes linked to the term through PubMed papers that mention both

Genes (72):
anc-1, baf-1, car-1, cgh-1, cul-3, daf-12, daf-16, daf-2, daf-3, daf-4, daf-7, dli-1, dnc-1, dnc-2, dnc-3, dpy-27, dpy-30, egl-43, egl-9, eor-1, eor-2, exc-7, F15E6.3, figl-1, ftt-2,
glr-1, hal-3, ham-1, his-24, hpl-1, hpl-2, hsp-90, htz-1, ifet-1, kel-8, lig-4, lin-13, lmn-1, mab-3, mdt-15, mec-2, nhr-49, nhr-66, patr-1, pqm-1, prde-1, rad-51, rbd-1, sad-1, ser-4,
set-1, sfa-1, smc-4, smo-1, snpc-4, sop-2, sor-1, sun-1, txdc-9, txl-1, unc-10, unc-75, unc-84, vgln-1, wdr-46, wts-1, xol-1, xpo-7, yap-1, zhp-3, zip-3, zyg-12

Set: nuclear localization sequence binding (GO:0008139)
